Organism: Drosophila melanogaster
Source: Gene Ontology annotations
Aspect: biological process
Evidence codes: IBA biological aspect of ancestor; IDA direct assay

Genes annotated directly (2):
- RhoGAP68F (Rho GTPase activating protein at 68F): involved in, IDA PMID:22110359
- Rhp (Rhophilin): involved in, IBA

GO term: negative regulation of stress fiber assembly
Any process that stops, prevents, or reduces the frequency, rate or extent of the assembly a stress fiber, a bundle of microfilaments and other proteins found in fibroblasts.
Identifier: GO:0051497
Synonyms: down-regulation of stress fiber formation
Parent terms: is a negative regulation of actin filament bundle assembly; is a regulation of stress fiber assembly
Regulates: negatively regulates stress fiber assembly
